GO term: taurine dioxygenase activity
Species: Escherichia coli K-12
Database: Gene Ontology annotations
Description: Catalysis of the reaction: 2-oxoglutarate + O2 + taurine = aminoacetaldehyde + CO2 + succinate + sulfite.
Identifier: GO:0000908
Parent terms: is a 2-oxoglutarate-dependent dioxygenase activity
Aspect: molecular function
Evidence codes: IBA biological aspect of ancestor; IDA direct assay; IEA electronic annotation

Genes annotated directly (1):
- tauD (taurine dioxygenase): enables, IDA PMID:16165092; IDA PMID:16643838; IDA PMID:9287300; IEA; 1 more

Complexes and other annotated entities (2):
- Taurine dioxygenase complex, dimeric: enables, IDA PMID:22221834
- Taurine dioxygenase complex, tetrameric: enables, IDA PMID:22221834
